type 3 galanin receptor binding (GO:0031766)
Homo sapiens, miEAA, GO Annotations indirect mature

microRNAs (8):
- hsa-miR-4522
- hsa-miR-20a-3p
- hsa-miR-4699-5p
- hsa-miR-345-5p
- hsa-miR-885-5p
- hsa-miR-7151-5p
- hsa-miR-889-5p
- hsa-miR-4671-5p
